IL17RC (Homo sapiens): relations recorded in curated interaction databases

IL17RC interacts with ABCA3 (IntAct/BioGRID) [PMID 28514442, 33961781]; ABHD3 (IntAct/BioGRID) [PMID 28514442, 33961781]; ACVR2B (IntAct/BioGRID) [PMID 28514442]; ADCK2 (IntAct/BioGRID) [PMID 28514442, 33961781]; ADCY3 (IntAct/BioGRID) [PMID 28514442, 33961781]; ALG9 (IntAct/BioGRID) [PMID 28514442, 33961781]; AMZ2 (IntAct/BioGRID) [PMID 28514442]; ARL8B (IntAct/BioGRID) [PMID 28514442]; ATP2A3 (IntAct/BioGRID) [PMID 28514442, 33961781]; BAG6 (IntAct/BioGRID) [PMID 28514442]; C1orf43 (IntAct/BioGRID) [PMID 28514442, 33961781]; C2CD2L (IntAct/BioGRID) [PMID 28514442]; CHST10 (BioGRID) [PMID 33961781]; DDX39A (BioGRID) [PMID 32393512]; DHRS3 (IntAct/BioGRID) [PMID 28514442, 33961781]; DIPK1A (IntAct/BioGRID) [PMID 28514442, 33961781]; DISP1 (IntAct/BioGRID) [PMID 28514442]; ECEL1 (IntAct/BioGRID) [PMID 28514442]; ENPP4 (IntAct/BioGRID) [PMID 28514442]; EPHA7 (IntAct/BioGRID) [PMID 28514442]; EPHB4 (IntAct/BioGRID) [PMID 28514442, 33961781]; FADS1 (IntAct/BioGRID) [PMID 28514442, 33961781]; GET4 (IntAct/BioGRID) [PMID 28514442]; GMCL1 (IntAct/BioGRID) [PMID 28514442, 33961781]; HERC3 (IntAct/BioGRID) [PMID 28514442].
IL17RC interacts with HSPA8 (IntAct/BioGRID) [PMID 28514442]; ITGA7 (IntAct/BioGRID) [PMID 28514442]; KCNJ11 (IntAct/BioGRID) [PMID 28514442]; KCNT2 (IntAct/BioGRID) [PMID 28514442, 33961781]; LARGE2 (IntAct/BioGRID) [PMID 28514442]; LMF2 (BioGRID) [PMID 33961781]; LRP12 (IntAct/BioGRID) [PMID 28514442, 33961781]; MAN2A2 (IntAct/BioGRID) [PMID 28514442]; MANEAL (IntAct/BioGRID) [PMID 28514442, 33961781]; MAP3K7 (IntAct/BioGRID) [PMID 28514442, 33961781]; MBTPS2 (IntAct/BioGRID) [PMID 28514442]; MR1 (IntAct/BioGRID) [PMID 28514442, 33961781]; NPC1 (IntAct/BioGRID) [PMID 28514442]; PDE3B (IntAct/BioGRID) [PMID 28514442, 33961781]; PDZD8 (IntAct/BioGRID) [PMID 28514442]; PIGQ (IntAct/BioGRID) [PMID 28514442, 33961781]; PLXNB2 (IntAct/BioGRID) [PMID 28514442]; RNF167 (BioGRID) [PMID 33961781]; SLC12A4 (IntAct/BioGRID) [PMID 28514442, 33961781]; SREBF2 (IntAct/BioGRID) [PMID 28514442, 33961781]; TAB2 (IntAct/BioGRID) [PMID 28514442, 33961781]; TMBIM6 (IntAct/BioGRID) [PMID 28514442]; TMEM131L (BioGRID) [PMID 33961781]; TMEM39A (IntAct/BioGRID) [PMID 28514442]; TRAF3IP2 (BioGRID) [PMID 24120361].
IL17RC interacts with TYW1 (IntAct/BioGRID) [PMID 28514442, 33961781].